GO term: mammillary body development
Species: Gallus gallus
Database: Gene Ontology annotations
Description: The progression of the mammillary body over time from its initial formation until its mature state. The mammillary body is a protrusion at the posterior end of the hypothalamus that contains hypothalamic nuclei.
Identifier: GO:0021767
Parent terms: is a animal gross anatomical part developmental process; part of diencephalon development; part of limbic system development
Child terms with annotated genes: mammillary axonal complex development (1)
Aspect: biological process
Evidence codes: IEA electronic annotation

Genes annotated directly (1):
- FOXB1 (forkhead box B1): involved in, IEA
